Gene set: nervous system disorder
Species: Homo sapiens
Database: Enrichr library DisGeNET
Set type: genes associated with a disease
Resource: https://www.disgenet.org

Genes (433):
SEPTIN9, AAAS, AAVS1, ABCA2, ABCB1, ABCB6, ABCC2, ABCD1, ABCG2, ABO, ACE, ACHE, ACKR3, ACMSD, ADAR, ADGRG1, ADRA1A, ADRA2B, ADRB2, ADSL, AKR1E2, AKT1, ALKBH1, ANKK1, AP3D1,
APOD, APOE, APP, APTX, AQP4, AR, ARFGAP1, ARSA, ARX, ASCL1, ASIC4, ASPA, ATCAY, ATF3, ATF7IP, ATL1, ATM, ATP1A2, ATP1A3, ATP7B, ATXN1, ATXN2, ATXN7L3B, ATXN8OS, AUTS2,
AVP, BANF1, BDNF, BICD2, BRS3, C20orf181, C9orf72, CACNA1A, CACNA1D, CACNA1F, CALCA, CAMKK1, CANT1, CAPN1, CAPN2, CASP1, CASP3, CASP9, CAST, CCL17, CCL2, CCR4, CCR5, CD1D, CD244,
CD46, CD68, CDK5, CDKL5, CDKN2B, CDKN2B-AS1, CEBPB, CEBPD, CELF4, CHI3L1, CHRNA4, CLCN2, CLN3, CLTC, CLU, CNKSR2, CNTF, CNTNAP2, COL18A1, COL9A1, COL9A2, COL9A3, COMP, COMT, COX15,
CP, CPEB1, CPLX2, CREB1, CREBBP, CSF1R, CSF2, CSF3, CST3, CSTB, CTSB, CXCL10, CXCR4, CXCR6, CXXC1, CYFIP1, CYP27A1, CYP2B6, CYP2C8, CYP2C9, CYP2D6, DBH, DCTN1, DHFR, DISC1,
DLG3, DMRT3, DNAAF4, DNM2, DNMT1, DPYD, DRD2, DRD4, ECM1, EDNRA, EEF1A2, EHMT1, EIF2AK2, EIF2B1, EIF2B2, EIF2B4, EIF2S2, EIF2S3, ELOVL1, EN1, EPO, ERVK-20, ERVK-6, ERVW-1, EXOSC8,
FAAH, FABP7, FAS, FASLG, FLNA, FMR1, FMR1-IT1, FOS, FOXG1, FOXP2, FTO, FUS, FUT1, FXN, GABPA, GAD1, GALC, GAN, GAP43, GBA1, GCDH, GCG, GCH1, GFAP, GJB1,
GLP1R, GLRA1, GLUD1, GLUL, GPR42, GRIA2, GRIK1, GRIN2D, GRIN3A, GRK2, GUSB, HCFC1, HCRT, HDAC6, HDAC9, HES5, HGS, HIP1, HK1, HLA-DQB1, HLA-DRB1, HMGB1, HPRT1, HSD17B10, HSP90B2P,
HSPB1, HSPB2, HSPB3, HSPB8, HTR7, HTRA1, HTT, ID3, IFNG, IGFALS, IL10, IL17A, IL2, IL2RA, IL6, INA, ISG20, ITIH4, JAG1, KAT5, KCNA3, KCNC3, KCNJ5, KCNQ1, KCNQ2,
KDM1A, KIAA0319, L1CAM, LAMC2, LGALS14, LGI1, LMNB1, LPAR2, MAB21L1, MAOB, MAP3K8, MAPK9, MAPT, MCOLN1, MECP2, MEF2A, MEF2C, METRN, MIR132, MIR146A, MIR21, MOG, MPZ, MR1, MST1R,
MT-ATP6, MTDH, MTHFR, MTOR, MTR, MTRR, NDE1, NDUFS4, NDUFV1, NECTIN1, NEFH, NEFL, NEUROD1, NFATC2, NFE2L2, NFKB1, NGF, NLRP1, NMNAT1, NOD1, NOD2, NOS1, NOS2, NOTCH1, NOTCH3,
NOVA1, NOVA2, NPC1, NPC2, NQO2, NR2E1, NT5C2, NTF3, OGA, OGDH, OPA1, OPA3, PAFAH1B1, PARP1, PCYT1A, PDCD10, PDE10A, PDGFB, PDGFRB, PDXP, PDYN, PENK, PEX1, PEX6, PINK1,
PKLR, PLA2G10, PLA2G2A, PLA2G4A, PLA2G6, PLAT, PLG, PLP1, PMP22, PNKD, PNKP, PNO1, PNPLA6, POLG, POLG2, PON1, PPARG, PPARGC1A, PQBP1, PRDX5, PRF1, PRNP, PRODH, PROM1, PROM2,
PRPF40A, PRRT2, PTBP1, PTEN, PTGS2, PTHLH, PTX3, QDPR, RAB27A, RAB3GAP1, RBMS3, RELN, REM1, REN, REST, RET, RNMT, SACS, SCN1A, SCN8A, SELENOP, SEPSECS, SERPINE1, SERPINF1, SETX,
SH2B3, SH2D1A, SHANK2, SHMT1, SIRT5, SLAMF1, SLC10A2, SLC12A2, SLC12A6, SLC16A10, SLC18A2, SLC19A1, SLC1A1, SLC1A2, SLC1A4, SLC20A2, SLC25A38, SLC26A8, SLC2A1, SLC4A1, SLC4A3, SLC52A3, SLC6A3, SLC6A4, SLC9A6,
SMPD1, SNAP25, SNCA, SOD1, SOX10, SPAST, SPTLC1, SRA1, SRRM2, SRY, SSTR4, SULT1E1, SURF1, SV2A, SYT10, TARDBP, TBP, TDP1, TGM2, TGM6, THBS1, TNF, TNFRSF14, TOLLIP, TOMM40,
TOR1A, TP53, TPH1, TPI1, TPP1, TRAK1, TRBV20OR9-2, TREM2, TRPM7, TRPV4, TSPO, TTC19, TTPA, TTR, TUBB4A, TXN, TXNRD1, TYMS, UBA5, UBE3A, UCHL1, USP14, VAMP1, VCP, VEGFA,
VEGFB, VPS13A, XPA, XRCC1, YWHAG, ZGLP1, ZIC1, ZIC2
